# Majeed syndrome ORPHA:77297

Organism: Homo sapiens
Source: Enrichr library Orphanet Augmented 2021
Set type: genes associated with a disease
Resource: http://www.orphadata.org/

Genes (101):
- AKNA (AT-hook transcription factor)
- AOAH (acyloxyacyl hydrolase)
- APBB1IP (amyloid beta precursor protein binding family B member 1 interacting protein)
- ARHGAP9 (Rho GTPase activating protein 9)
- BTN3A1 (butyrophilin subfamily 3 member A1)
- BTN3A3 (butyrophilin subfamily 3 member A3)
- C11orf21 (chromosome 11 open reading frame 21)
- CARD8 (caspase recruitment domain family member 8)
- CASS4 (Cas scaffold protein family member 4)
- CD2 (CD2 molecule)
- CD247 (CD247 molecule)
- CD300A (CD300a molecule)
- CD3E (CD3 epsilon subunit of T-cell receptor complex)
- CD53 (CD53 molecule)
- CD7 (CD7 molecule)
- CREBRF (CREB3 regulatory factor)
- CTSS (cathepsin S)
- CYLD (CYLD lysine 63 deubiquitinase)
- CYTH1 (cytohesin 1)
- CYTH4 (cytohesin 4)
- CYTIP (cytohesin 1 interacting protein)
- DOCK2 (dedicator of cytokinesis 2)
- DPEP2 (dipeptidase 2)
- EVI2A (ecotropic viral integration site 2A)
- EVI2B (ecotropic viral integration site 2B)
- F5 (coagulation factor V)
- FCGR3A (Fc gamma receptor IIIa)
- GAB3 (GRB2 associated binding protein 3)
- GBP5 (guanylate binding protein 5)
- GIMAP4 (GTPase, IMAP family member 4)
- GIMAP5 (GTPase, IMAP family member 5)
- GIMAP6 (GTPase, IMAP family member 6)
- GIMAP7 (GTPase, IMAP family member 7)
- GIT2 (GIT ArfGAP 2)
- GPR171 (G protein-coupled receptor 171)
- GPR174 (G protein-coupled receptor 174)
- GPR65 (G protein-coupled receptor 65)
- GVINP1 (GTPase, very large interferon inducible pseudogene 1)
- GZMK (granzyme K)
- HERPUD2 (HERPUD family member 2)
- HSD17B11 (hydroxysteroid 17-beta dehydrogenase 11)
- IFNAR2 (interferon alpha and beta receptor subunit 2)
- IL16 (interleukin 16)
- IL18RAP (interleukin 18 receptor accessory protein)
- IPCEF1 (interaction protein for cytohesin exchange factors 1)
- ITK (IL2 inducible T cell kinase)
- JAML (junction adhesion molecule like)
- KCNA3 (potassium voltage-gated channel subfamily A member 3)
- KLRB1 (killer cell lectin like receptor B1)
- LAPTM5 (lysosomal protein transmembrane 5)
- LCP2 (lymphocyte cytosolic protein 2)
- LPIN2 (lipin 2)
- MARCHF8 (membrane associated ring-CH-type finger 8)
- MARF1 (meiosis regulator and mRNA stability factor 1)
- MAST3 (microtubule associated serine/threonine kinase 3)
- MYO1F (myosin IF)
- NLRP6 (NLR family pyrin domain containing 6)
- PARVG (parvin gamma)
- PIK3AP1 (phosphoinositide-3-kinase adaptor protein 1)
- PIP4K2A (phosphatidylinositol-5-phosphate 4-kinase type 2 alpha)
- PLCL2 (phospholipase C like 2)
- PLXNC1 (plexin C1)
- PTPRC (protein tyrosine phosphatase receptor type C)
- PTPRJ (protein tyrosine phosphatase receptor type J)
- RAB8B (RAB8B, member RAS oncogene family)
- RASSF2 (Ras association domain family member 2)
- RESF1 (retroelement silencing factor 1)
- RFFL (ring finger and FYVE like domain containing E3 ubiquitin protein ligase)
- RIPOR2 (RHO family interacting cell polarization regulator 2)
- RNF213 (ring finger protein 213)
- RPS6KA3 (ribosomal protein S6 kinase A3)
- SAMSN1 (SAM domain, SH3 domain and nuclear localization signals 1)
- SASH3 (SAM and SH3 domain containing 3)
- SCML4 (Scm polycomb group protein like 4)
- SELL (selectin L)
- SELPLG (selectin P ligand)
- SIGLEC9 (sialic acid binding Ig like lectin 9)
- SIK3 (SIK family kinase 3)
- SLA (Src like adaptor)
- SLAMF6 (SLAM family member 6)
- SLC12A6 (solute carrier family 12 member 6)
- SMAP2 (small ArfGAP2)
- SMCHD1 (structural maintenance of chromosomes flexible hinge domain containing 1)
- SNRK (SNF related kinase)
- SP140 (SP140 nuclear body protein)
- SPATA13 (spermatogenesis associated 13)
- SYNRG (synergin gamma)
- TAGAP (T cell activation RhoGTPase activating protein)
- TBC1D10C (TBC1 domain family member 10C)
- TGOLN2 (trans-golgi network protein 2)
- THEMIS (thymocyte selection associated)
- TMEM71 (transmembrane protein 71)
- TNFRSF1B (TNF receptor superfamily member 1B)
- TNFSF8 (TNF superfamily member 8)
- TRANK1 (tetratricopeptide repeat and ankyrin repeat containing 1)
- TRBC1 (T cell receptor beta constant 1)
- TSPAN32 (tetraspanin 32)
- UBASH3A (ubiquitin associated and SH3 domain containing A)
- VNN2 (vanin 2)
- WIPF1 (WAS/WASL interacting protein family member 1)
- ZNF831 (zinc finger protein 831)
